# Kcnk10

Organism: Mus musculus
Source: miEAA, miRTarBase mature

microRNAs (2):
- mmu-miR-181a-5p
- mmu-miR-297a-5p
